# AHR Signaling in Treg and Dendritic Cells Function

Organism: Homo sapiens
Source: Enrichr library Elsevier Pathway Collection
Set type: genes taking part in a curated pathway
Resource: http://www.transgene.ru/disease-pathways/

Genes (23):
AHR, ALDH1A1, FOXP3, IDO1, IDO2, IFNG, IKZF3, IKZF4, IL10, IL17A, IL2, IL2RA, IL2RB, IL2RG, JAK1, JAK3, SMAD1, SMAD3, SMAD4, STAT1, STAT5A, TGFB1, TGFBR1
